regulation of insulin receptor signaling pathway
Drosophila melanogaster, Gene Ontology annotations

Any process that modulates the frequency, rate or extent of insulin receptor signaling.

Identifier: GO:0046626
Synonyms: regulation of insulin receptor signalling pathway
Parent terms: is a regulation of signal transduction
Regulates: regulates insulin receptor signaling pathway
Child terms with annotated genes: negative regulation of insulin receptor signaling pathway (31); positive regulation of insulin receptor signaling pathway (22)
Aspect: biological process
Evidence codes: IMP mutant phenotype

Genes annotated directly (2):
- Glo1 (Glyoxalase 1): involved in, IMP PMID:29551588
- Ns3 (Nucleostemin 3): involved in, IMP PMID:18628395

Further genes annotated to more specific terms (52):
- Cdc37 (Cell division cycle 37)
- Cul1 (Cullin 1)
- CycG (Cyclin G)
- DENR (Density regulated protein)
- dock (dreadlocks)
- Elp6 (Elongator complex protein 6)
- Fmr1 (Fragile X messenger ribonucleoprotein 1)
- foxo (forkhead box, sub-group O)
- gig (gigas)
- Hsp83 (Heat shock protein 83)
- Ide (Insulin degrading metalloproteinase)
- ImpL2 (Ecdysone-inducible gene L2)
- Lar (Leukocyte-antigen-related-like)
- lin-28 (lin-28)
- lncRNA:Irar (Insulin receptor-associated lncRNA)
- Lpin (Lipin)
- Lst8 (Lst8)
- meep (meep)
- melt (melted)
- mir-137 (mir-137 stem loop)
- mir-263b (mir-263b stem loop)
- mir-276a (mir-276a stem loop)
- mir-305 (mir-305 stem loop)
- mir-8 (mir-8 stem loop)
- Mkp3 (Mitogen-activated protein kinase phosphatase 3)
- Mkrn1 (Makorin 1)
- Mob4 (MOB kinase activator 4)
- mTor (mechanistic Target of rapamycin)
- mts (microtubule star)
- PIP4K (Phosphatidylinositol 5-phosphate 4-kinase)
- Pp1-87B (Protein phosphatase 1 at 87B)
- Pp2A-29B (Protein phosphatase 2A at 29B)
- PRAS40 (Proline-rich Akt substrate 40 kDa)
- Pten (Phosphatase and tensin homolog)
- Ptp61F (Protein tyrosine phosphatase 61F)
- rictor (rapamycin-insensitive companion of Tor)
- Roc1a (Regulator of cullins 1a)
- Sdr (Secreted decoy of InR)
- sgg (shaggy)
- Sin1 (SAPK-interacting protein 1)
- SkpA (SKP1-related A)
- slmb (supernumerary limbs)
- srl (spargel)
- step (steppke)
- STUB1 (STIP1 homology and U-box containing protein 1)
- Tl (Toll)
- trbl (tribbles)
- Tsc1 (Tsc1)
- ush (u-shaped)
- Usp47 (Ubiquitin specific protease 47)
- wdb (widerborst)
- wrd (well-rounded)
